Cell type: Anterior midbrain cell, Brain
Species: Homo sapiens
Database: CellMarker 2.0
Papers: Identification of Embryonic Neural Plate Border Stem Cells and Their Generation by Direct Reprogramming from Adult Human Blood Cells. Cell stem cell 2019 (PMID 30581079)
Tissue: Brain
Condition: normal

Marker genes (1):
- OTX2 (orthodenticle homeobox 2): experiment (PMID 30581079)
